phosphatidylinositol deacylase activity
Saccharomyces cerevisiae S288C, Gene Ontology annotations

Catalysis of the reaction: 1-phosphatidyl-1D-myo-inositol + H2O = 1-acyl-sn-glycero-3-phospho-D-myo-inositol + a carboxylate + H+.

Identifier: GO:0050185
Parent terms: is a carboxylic ester hydrolase activity
Aspect: molecular function
Evidence codes: IGI genetic interaction

Genes annotated directly (1):
- BST1 (Bst1p): enables, IGI with UniProtKB:Q765A7 PMID:14734546
